Cell type: Lymphocyte, Blood, Chronic myeloid leukemia
Species: Homo sapiens
Database: CellMarker 2.0
Cell Ontology: CL:0000542
Papers: Characterization of p190-Bcr-Abl chronic myeloid leukemia reveals specific signaling pathways and therapeutic targets. Leukemia 2020 (PMID 33168949)
Tissue: Blood
Condition: Chronic myeloid leukemia

Marker genes (3):
- LAT2 (linker for activation of T cells family member 2): experiment (PMID 33168949)
- LCK (LCK proto-oncogene, Src family tyrosine kinase): experiment (PMID 33168949)
- LY6S (lymphocyte antigen 6 family member S): experiment (PMID 33168949)
